microRNA set: AHCYL1
Species: Homo sapiens
Database: miEAA, NPInter mature

microRNAs (67):
hsa-miR-129-1-3p hsa-miR-138-2-3p hsa-miR-135b-3p hsa-miR-302c-3p hsa-miR-1229-3p hsa-miR-1276 hsa-miR-600 hsa-miR-1321 hsa-miR-135a-5p hsa-miR-147a hsa-miR-576-3p hsa-miR-548c-3p hsa-miR-1299 hsa-miR-432-3p hsa-miR-377-3p hsa-miR-101-3p hsa-miR-4298 hsa-miR-3160-3p hsa-miR-1265 hsa-miR-574-3p hsa-miR-486-3p hsa-miR-195-3p hsa-miR-561-3p hsa-miR-3134 hsa-miR-129-2-3p
hsa-miR-1208 hsa-miR-4261 hsa-miR-1252-5p hsa-miR-128-3p hsa-miR-29b-2-5p hsa-miR-16-2-3p hsa-miR-202-3p hsa-miR-548t-5p hsa-miR-938 hsa-miR-513a-3p hsa-miR-302a-3p hsa-miR-200b-3p hsa-miR-3185 hsa-miR-502-3p hsa-miR-218-1-3p hsa-miR-4273 hsa-miR-212-3p hsa-miR-132-3p hsa-miR-744-3p hsa-miR-1185-5p hsa-miR-409-3p hsa-miR-1269a hsa-miR-942-5p hsa-miR-589-3p hsa-miR-450b-3p
hsa-miR-200a-3p hsa-miR-2278 hsa-miR-769-3p hsa-miR-129-5p hsa-miR-876-3p hsa-miR-125a-3p hsa-miR-4282 hsa-miR-1233-3p hsa-miR-146a-3p hsa-miR-3158-3p hsa-miR-501-3p hsa-miR-4263 hsa-miR-3065-3p hsa-miR-186-3p hsa-miR-654-3p hsa-miR-208b-3p hsa-miR-518c-3p
